spondyloepiphyseal dysplasia tarda
Homo sapiens, DISEASES (Jensen lab), knowledge channel; confidence from 1 to 5

A spondyloepiphyseal dysplasia characterized by impaired growth of the bones of the spine and the ends of the long bones that becomes apparent in after birth.

Identifier: DOID:0112284
Synonyms: SEDT; SED tarda
Parent terms: is a spondyloepiphyseal dysplasia
Child terms with annotated genes: X-linked spondyloepiphyseal dysplasia tarda (1)

Genes annotated directly (1):
- TRAPPC2 (trafficking protein particle complex subunit 2): confidence 5, MedlinePlus
